Organism: Homo sapiens
Source: Enrichr library BioPlex 2017
Set type: proteins that physically interact with the named protein or belong to its complex
Resource: http://bioplex.hms.harvard.edu/

Genes (24):
- PLD2 (phospholipase D2)
- EML4 (EMAP like 4)
- TUBB8 (tubulin beta 8 class VIII)
- TUBB3 (tubulin beta 3 class III)
- CDK13 (cyclin dependent kinase 13)
- EML1 (EMAP like 1)
- MCM8 (minichromosome maintenance 8 homologous recombination repair factor)
- RPL23 (ribosomal protein L23)
- ARL2 (ARF like GTPase 2)
- UQCRH (ubiquinol-cytochrome c reductase hinge protein)
- RTEL1 (regulator of telomere elongation helicase 1)
- CSNK1G3 (casein kinase 1 gamma 3)
- TUBB2A (tubulin beta 2A class IIa)
- EPHA4 (EPH receptor A4)
- TCP11L1 (t-complex 11 like 1)
- GFER (growth factor, augmenter of liver regeneration)
- CCT2 (chaperonin containing TCP1 subunit 2)
- TBCD (tubulin folding cofactor D)
- DAAM1 (dishevelled associated activator of morphogenesis 1)
- ZNHIT6 (zinc finger HIT-type containing 6)
- PEX14 (peroxisomal biogenesis factor 14)
- MICU2 (mitochondrial calcium uptake 2)
- TUBB4A (tubulin beta 4A class IVa)
- TTC5 (tetratricopeptide repeat domain 5)

Set: TUBB
